# mmu-miR-1306-3p

Organism: Mus musculus
Source: Enrichr library TargetScan microRNA 2017
Set type: predicted targets of a microRNA
Resource: http://www.targetscan.org/

Genes (323):
4933427D14Rik, Aak1, Abat, Ablim3, Actbl2, Aebp1, Aicda, Ajap1, Akt3, Alpk1, Amacr, Ank, Ap2b1, Ap3m1, AQP10, Arfip2, Arhgap36, Arid5b, Ark2c, Arl1, Arrdc2, Ascl1, Atp2b2, Atp6v0a2, Atp8b4,
Atrnl1, Atxn3, Atxn7l1, Bcl11b, Bcl2l11, Bdh2, Bdkrb2, Bicral, Brd3, Brpf3, Btbd9, Btla, C12ORF50, C1ORF21, C1ORF61, C20ORF194, C21ORF91, C22ORF46, C6ORF62, C6ORF89, C7ORF57, C8ORF46, Ca11, Cables1, Cacna1e,
Cacnb1, Caln1, Camk2a, Casr, Ccdc92, Ccl22, Ccpg1, Cd274, Cd276, Cdk6, Cdrt4, Cdx2, Cdyl2, CENPS-CORT, Cep41, Chmp1a, Cldn11, Cldn19, Clmn, Cntn2, Cort, Cpsf2, Crtc1, Crybb3, Cxcl9,
Cyp27b1, Dagla, Dbx2, Dcun1d4, Dcun1d5, Dennd1a, Dennd2c, Desi1, Dlg3, Dmp1, Dpysl3, Dram1, Dusp4, Dusp7, Eif1ax, Elovl2, Enah, Entpd7, Epha7, Ephb3, Fam20a, Fbln7, Fbxo33, Fgd6, Fgf12,
Fjx1, Fn1, Fndc3b, Fosb, Foxl2, Frmd4a, Rufy3, Fyttd1, Gabrg2, Gcg, Gcna, Gfra1, Ghsr, Gid4, Gja1, Gnai2, Gng12, Gnl1, Golim4, Grik3, Grm4, Gstm3, Hand1, Hcn2, Hmgcl,
Hnrnpa2b1, Cpd, Hoxb2, Hoxd9, Hs6st1, Hsd3b1, Ifrd2, Ift46, Ift70b, Igsf5, Il12rb2, Il17rd, Ing3, Insyn2a, ISY1-RAB43, Itga6, Itk, Kansl3, Kcnab3, Kcnc4, Kcnma1, Kcnq4, Kdm2a, Klhdc7b, Klhl24,
Klhl25, Klhl29, Klhl30, Klhl32, Klrg1, Krt34, Lama1, Ldhd, Lin52, Lman2, Lmo3, Lmo7, Lratd1, Lrrtm3, Lsamp, Magef1, Map3k21, Map4k4, Mapk10, Ebf3, Marveld1, Mblac2, Mboat1, Mfsd8, Mios,
Mob1a, Mpzl1, Mtx3, Mylk, Myo1d, N4bp3, Nav3, Nckap5, Nenf, Nfix, Nicn1, Nkd1, Nkiras2, Nr2e1, Nr3c1, Nsun4, Nsun6, Ntrk3, Nuak2, Nuf2, Nxpe3, Odf2l, Onecut2, Osbp2, Pak5,
Paqr7, Paqr8, Pax5, Pcdhgb7, Pclaf, Pcsk6, Pde4dip, Pdk3, Phospho1, Pi16, Pkhd1, Plekho2, Pou4f2, Ppp2r5c, Prkag3, Prkce, Prkcg, Prlr, Prmt5, Prph2, Prr14l, Psd2, Psme3ip1, Pus7l, Pxn,
Rab22a, Rab43, Rap1gap, Rap1gds1, Rassf2, Rbm33, Rbmx, Rfx6, Rgs22, Rgs6, Rhbdd1, Rimkla, Rims4, Rnf125, Rnf185, Rnf24, Samd8, Satb2, Scn2a, Sdc3, Selplg, Sema5a, Sema6a, Septin7, Sfrp5,
Sgms1, Sh3glb1, Sirt3, Six1, Skap2, Slc1a2, Slc22a15, Slc25a34, Slc41a2, Slc45a4, Slc4a1, Slc5a8, Slc6a2, Sorbs3, Sorcs1, Sort1, Sox4, Sparc, Spatc1l, Spsb1, Ssc5d, Ssh1, Stim1, Stk38, Stoml1,
Suds3, Sv2b, Swap70, Syt1, Syt9, Taf5, Tanc2, Thsd7a, Tigit, Timp2, Tll1, Tll2, Tlx2, Tmem106c, Tmem119, Tmem164, Tmem179, Tmtc2, Tnks, Topbp1, TP63, Tpgs2, Tprg1, Trim14, Trim46,
Trip11, Troap, Tstd2, Ttc23, Tubb1, TVP23C-CDRT4, Ube3a, Usf3, Usp46, Usp48, Usp9x, Vangl1, Vapa, Vps13d, Vwa5a, Zbtb4, Zdhhc3, Zfp106, Zfp322a, Zfp36l2, Zfp473, Zfp64, Zfp710
